NONHSAG017379
Homo sapiens, miEAA, NPInter mature

microRNAs (4):
- hsa-miR-33a-3p
- hsa-miR-33b-3p
- hsa-miR-340-5p
- hsa-miR-410-3p
